von Willebrand's disease 3
Rattus norvegicus, Alliance of Genome Resources disease annotations

A von Willebrand's disease characterized by autosomal recessive inheritance of a severe quantitative defect or virtual absence of VWF in plasma, prolonged bleeding time, and more severe bleeding tendencies compared to the other types of von Willebrand disease that has material basis in homozygous or compound heterozygous mutation in the VWF gene which maps to chromosome 12p13.

Identifier: DOID:0111054
Synonyms: Type 3 Von Willebrand's Disease; Type 3 VWD; Von Willebrand disease III; von Willebrand disease, severe form; von Willebrand disease type 3; von Willebrand disease type III
Parent terms: is a von Willebrand's disease
Evidence codes: IEA electronic annotation

Associated genes (1):
- Vwf (von Willebrand factor): implicated via orthology, IEA based on VWF (Hsa)
